Organism: Mus musculus
Source: TFLink, small-scale evidence

Targets (3):
- Tlx3 (T cell leukemia, homeobox 3): chromatin immunoprecipitation assay, inferred by curator [GTRD, TRRUST]; PMID 27924024, 29087512, 23639443
- Tlx1 (T cell leukemia, homeobox 1): inferred by curator [TRRUST]; PMID 29087512, 23639443
- Ascl1 (achaete-scute family bHLH transcription factor 1): chromatin immunoprecipitation assay, inferred by curator [GTRD, TRRUST]; PMID 27924024, 29087512, 23639443

Transcription factor: Prdm13 (PR domain containing 13)
